Relations of Homo sapiens DEPDC1B in curated interaction databases, through Pathway Commons

DEPDC1B interacts with ABCD3 (BioGRID) [PMID 32203420]; ACRBP (BioGRID) [PMID 33961781]; ADAR (BioGRID) [PMID 32203420]; AFDN (BioGRID) [PMID 34079125]; AGAP1 (IntAct/BioGRID) [PMID 27173435]; AKAP1 (BioGRID) [PMID 34079125]; ANAPC1 (BioGRID) [PMID 35271311]; ANAPC4 (BioGRID) [PMID 35271311]; ANKFY1 (BioGRID) [PMID 34079125]; ANKRD34A (IntAct/BioGRID) [PMID 27173435]; ARF6 (BioGRID) [PMID 34079125]; ARHGEF12 (IntAct/BioGRID) [PMID 32203420]; ATG16L1 (BioGRID) [PMID 37689310]; ATP2A1 (BioGRID) [PMID 34079125]; B3GAT1 (BioGRID) [PMID 34079125]; BACE2 (BioGRID) [PMID 33961781]; BIRC5 (BioGRID) [PMID 34330893]; BSCL2 (BioGRID) [PMID 33961781]; C11orf52 (BioGRID) [PMID 34079125]; CA2 (BioGRID) [PMID 32203420]; CAND1 (BioGRID) [PMID 32203420]; CAV1 (BioGRID) [PMID 34079125]; CBY1 (IntAct/BioGRID) [PMID 27173435]; CDC16 (BioGRID) [PMID 35271311]; CDC23 (BioGRID) [PMID 25458010, 35271311].
DEPDC1B interacts with CDC25B (IntAct/BioGRID) [PMID 27173435]; CDC42 (BioGRID) [PMID 31871319]; CDK16 (IntAct/BioGRID) [PMID 27173435]; CETN2 (IntAct/BioGRID) [PMID 26638075]; CHCHD3 (BioGRID) [PMID 32203420]; COPA (BioGRID) [PMID 32203420]; COPB2 (BioGRID) [PMID 32203420]; COPG1 (BioGRID) [PMID 32203420]; COQ8A (IntAct/BioGRID) [PMID 32203420]; COX8A (BioGRID) [PMID 34079125]; CSE1L (BioGRID) [PMID 32203420]; CXADR (BioGRID) [PMID 34079125]; DCLK1 (IntAct/BioGRID) [PMID 27173435]; DDX50 (BioGRID) [PMID 32203420]; DENND1A (IntAct/BioGRID) [PMID 27173435]; DGCR2 (BioGRID) [PMID 33961781]; DIRAS3 (BioGRID) [PMID 34079125]; DKC1 (BioGRID) [PMID 32203420]; DNAJC5 (BioGRID) [PMID 33957083]; DNAJC5B (BioGRID) [PMID 33957083]; DYNC1I2 (BioGRID) [PMID 34079125]; EBAG9 (BioGRID) [PMID 34079125]; EBPL (IntAct/BioGRID) [PMID 21988832]; EIF4E2 (IntAct/BioGRID) [PMID 27173435]; ELOVL5 (BioGRID) [PMID 34079125].
DEPDC1B interacts with EPPK1 (BioGRID) [PMID 32203420]; ERGIC1 (BioGRID) [PMID 34079125]; ERLIN1 (IntAct/BioGRID) [PMID 32203420]; EZR (BioGRID) [PMID 34079125]; FAM110A (IntAct/BioGRID) [PMID 27173435]; FAM110B (IntAct/BioGRID) [PMID 27173435]; FAM53C (IntAct/BioGRID) [PMID 27173435]; FGFR4 (IntAct/BioGRID) [PMID 35384245]; GIGYF1 (IntAct/BioGRID) [PMID 27173435]; GJA1 (BioGRID) [PMID 34079125]; GJD3 (BioGRID) [PMID 34079125]; GRIP1 (BioGRID) [PMID 25458010]; GSN (IntAct/BioGRID) [PMID 32203420]; HP1BP3 (BioGRID) [PMID 32203420]; HRAS (IntAct/BioGRID) [PMID 30194290, 30639242]; HSD17B11 (BioGRID) [PMID 34079125]; HSD3B7 (BioGRID) [PMID 34079125]; HUWE1 (IntAct/BioGRID) [PMID 32203420]; IFI30 (IntAct/BioGRID) [PMID 26186194, 28514442, 33961781]; KCNJ2 (IntAct) [PMID 32541000]; KCTD3 (IntAct/BioGRID) [PMID 27173435]; KIF13B (IntAct/BioGRID) [PMID 27173435]; KRAS (IntAct/BioGRID) [PMID 30194290, 30639242, 34079125]; KSR1 (IntAct/BioGRID) [PMID 27173435]; LAMP1 (IntAct/BioGRID) [PMID 29568061, 34079125].
DEPDC1B interacts with LAMP2 (BioGRID) [PMID 34079125]; LAMP3 (BioGRID) [PMID 34079125]; LAMTOR1 (BioGRID) [PMID 34079125]; LARP4B (BioGRID) [PMID 29395067]; LBR (BioGRID) [PMID 32203420]; LIMA1 (IntAct/BioGRID) [PMID 27173435]; LMAN1 (BioGRID) [PMID 34079125]; LMNB2 (BioGRID) [PMID 32203420]; LONP1 (BioGRID) [PMID 32203420]; LRFN1 (IntAct/BioGRID) [PMID 27173435]; LYN (BioGRID) [PMID 34079125]; MAGI1 (IntAct/BioGRID) [PMID 27173435]; MARCKS (BioGRID) [PMID 34079125]; MAST3 (IntAct/BioGRID) [PMID 27173435]; MCM6 (BioGRID) [PMID 32203420]; MDC1 (BioGRID) [PMID 22990118]; MOB2 (BioGRID) [PMID 32203420]; MRPS18B (IntAct/BioGRID) [PMID 32203420]; MTCH1 (BioGRID) [PMID 32877691]; NAA40 (BioGRID) [PMID 33916271]; NEFL (IntAct/BioGRID) [PMID 32203420]; NES (IntAct/BioGRID) [PMID 32203420]; NGEF (IntAct/BioGRID) [PMID 32203420]; NRAS (IntAct/BioGRID) [PMID 30194290, 30639242]; NTRK1 (IntAct/BioGRID) [PMID 35384245].
DEPDC1B interacts with NUMA1 (IntAct/BioGRID) [PMID 32203420]; NUP153 (IntAct/BioGRID) [PMID 32203420]; NUP93 (IntAct/BioGRID) [PMID 32203420]; OCLN (BioGRID) [PMID 34079125]; PANX1 (BioGRID) [PMID 34079125]; PARD3 (BioGRID) [PMID 34079125]; PHLPP1 (BioGRID) [PMID 33397691]; PKHD1 (BioGRID) [PMID 34079125]; PKP2 (IntAct/BioGRID) [PMID 32203420]; PLEC (BioGRID) [PMID 32203420]; PLEKHA4 (BioGRID) [PMID 31091453]; PPM1H (IntAct/BioGRID) [PMID 27173435]; PRKACA (BioGRID) [PMID 33957083]; PRKN (BioGRID) [PMID 35509820]; PRP4K (BioGRID) [PMID 32203420]; PRPF6 (IntAct/BioGRID) [PMID 32203420]; PSMD3 (BioGRID) [PMID 32203420]; PTPRF (BioGRID) [PMID 25458010]; PYCR1 (BioGRID) [PMID 32203420]; RAB11A (BioGRID) [PMID 34079125]; RAB2A (BioGRID) [PMID 34079125]; RAB35 (BioGRID) [PMID 34079125]; RAB3B (BioGRID) [PMID 34079125]; RAB3IP (IntAct/BioGRID) [PMID 27173435]; RAB4A (BioGRID) [PMID 34079125].
DEPDC1B interacts with RAB5A (BioGRID) [PMID 34079125]; RAB5C (BioGRID) [PMID 34079125]; RAB9A (IntAct/BioGRID) [PMID 29568061, 34079125]; RAC1 (BioGRID) [PMID 31871319]; RAC2 (BioGRID) [PMID 31871319]; RAC3 (BioGRID) [PMID 31871319]; RANGAP1 (IntAct/BioGRID) [PMID 32203420]; RBM15 (BioGRID) [PMID 32203420]; RDX (BioGRID) [PMID 34079125]; RGS3 (BioGRID) [PMID 25458010]; RHOA (BioGRID) [PMID 31871319]; RHOB (BioGRID) [PMID 31871319, 34079125]; RHOBTB1 (BioGRID) [PMID 31871319]; RHOBTB2 (BioGRID) [PMID 31871319]; RHOC (BioGRID) [PMID 31871319]; RHOD (BioGRID) [PMID 31871319]; RHOF (BioGRID) [PMID 31871319]; RHOG (BioGRID) [PMID 31871319]; RHOH (BioGRID) [PMID 31871319]; RHOJ (BioGRID) [PMID 31871319]; RHOQ (BioGRID) [PMID 31871319]; RHOU (BioGRID) [PMID 31871319]; RHOV (BioGRID) [PMID 31871319]; RND1 (BioGRID) [PMID 31871319]; RND2 (BioGRID) [PMID 31871319].
DEPDC1B interacts with RND3 (BioGRID) [PMID 31871319]; RPN2 (BioGRID) [PMID 34079125]; RPRD1A (BioGRID) [PMID 32203420]; RTKN (IntAct/BioGRID) [PMID 27173435]; RUVBL1 (BioGRID) [PMID 32203420]; SEPTIN10 (BioGRID) [PMID 34079125]; SFXN1 (BioGRID) [PMID 32203420]; SH3PXD2A (IntAct/BioGRID) [PMID 27173435]; SIPA1L1 (IntAct/BioGRID) [PMID 27173435]; SLC25A22 (BioGRID) [PMID 32203420]; SMARCA4 (IntAct/BioGRID) [PMID 32203420]; SMARCA5 (BioGRID) [PMID 32203420]; SMC4 (IntAct/BioGRID) [PMID 32203420]; SNRNP70 (BioGRID) [PMID 32203420]; SRGAP2 (IntAct/BioGRID) [PMID 27173435]; SRSF12 (IntAct/BioGRID) [PMID 27173435]; STX7 (BioGRID) [PMID 34079125]; STYK1 (IntAct/BioGRID) [PMID 35384245]; SYDE1 (IntAct/BioGRID) [PMID 27173435]; TCTN2 (IntAct/BioGRID) [PMID 26638075]; TCTN3 (IntAct/BioGRID) [PMID 26638075]; TESK2 (IntAct/BioGRID) [PMID 27173435]; TGOLN2 (IntAct/BioGRID) [PMID 29568061]; TMEM17 (IntAct/BioGRID) [PMID 26638075]; UBE2T (BioGRID) [PMID 34330893].
DEPDC1B interacts with UHMK1 (BioGRID) [PMID 25458010]; USP21 (IntAct/BioGRID) [PMID 27173435]; XPO1 (IntAct/BioGRID) [PMID 32203420]; YWHAE (BioGRID) [PMID 35271311]; YWHAG (IntAct/BioGRID) [PMID 28514442, 33961781, 36931259]; YWHAH (IntAct/BioGRID) [PMID 36931259]; YWHAZ (BioGRID) [PMID 35271311]; ZBTB21 (IntAct/BioGRID) [PMID 27173435]; ZFPL1 (BioGRID) [PMID 34079125]; ZFR (IntAct/BioGRID) [PMID 32203420]; ZNF326 (BioGRID) [PMID 32203420]; ZNF638 (IntAct/BioGRID) [PMID 27173435].